dysostosis
Caenorhabditis elegans, Alliance of Genome Resources disease annotations

A bone development disease that results in defective ossification of bone.

Identifier: DOID:1934
Synonyms: dysostoses
Parent terms: is a bone development disease
Child terms with annotated genes: spondylocostal dysostosis (3); brachydactyly (21); acrofrontofacionasal dysostosis (2); acrofacial dysostosis (2); contractures, pterygia, and spondylocarpotarsal fusion syndrome (7); frontonasal dysplasia 1 (2); Laurin-Sandrow syndrome (1); synostosis (64); acrodysostosis (2); Rubinstein-Taybi syndrome (2); focal dermal hypoplasia (1); orofaciodigital syndrome (5)
Evidence codes: IEA electronic annotation

Associated genes (7):
- efn-4 (Ephrin-4): implicated via orthology, IEA based on EFNB1 (Hsa)
- klp-20 (Kinesin-like protein klp-20): implicated via orthology, IEA based on Kif3a (Mmu)
- apx-1 (Anterior pharynx in excess protein 1;Delta-like protein;EGF-like domain-containing protein): implicated via orthology, IEA based on DLL3 (Hsa)
- mab-9 (T-box protein 12): implicated via orthology, IEA based on TBX15 (Hsa)
- efn-3 (Ephrin RBD domain-containing protein): implicated via orthology, IEA based on EFNB1 (Hsa)
- vab-2 (Ephrin RBD domain-containing protein): implicated via orthology, IEA based on EFNB1 (Hsa)
- efn-2 (Ephrin RBD domain-containing protein): implicated via orthology, IEA based on EFNB1 (Hsa)

Further genes annotated to more specific terms (92):
kin-2 cam-1 wrt-6 daf-1 dyf-5 sulp-2 pigb-1 rps-23 pdi-1 qua-1 tmem-231 ztf-14 myo-5 ref-2 dyf-2 sap-49 cbp-1 egl-15 dsc-1 che-13 sas-1 hlh-2 unc-54 rpac-19 tctn-1
hlh-8 pdi-2 tax-6 grd-2 myo-2 tsr-2 pde-4 hog-1 daf-4 vab-15 smgl-1 hda-6 lmbr-1 sec-12 rpac-40 src-2 pde-3 tbx-43 alr-1 lev-11 grd-1 bbs-9 rps-28 sulp-4 sec-24.1
tag-68 egl-19 grd-11 sqv-5 src-1 tra-1 wrt-7 sulp-5 sma-2 wrt-4 rnt-1 ceh-53 wrt-8 sea-1 emb-8 dbl-1 let-756 fln-1 rpoa-2 myo-1 fkh-8 dhod-1 eftu-2 ifta-1 daf-10
dhs-29 mom-1 php-3 wrt-1 sulp-3 cdk-7 nud-2 sma-6 acr-3 gsa-1 che-11 myo-3 rpoa-1 Y92H12A.2 M04D5.1 sftb-2 tmem-107
